Compound: PD233499
Species: Homo sapiens
Database: Probes & Drugs

Targets (11):
- ALDH1A1 (aldehyde dehydrogenase 1 family member A1): biochemical pActivity 4.42
- BLA(TEM-2): biochemical pActivity 6.05
- GAA (alpha glucosidase): biochemical pActivity 4.3
- KMT2A (lysine methyltransferase 2A): biochemical pActivity 4.8
- LAP (Laryngeal adductor paralysis): biochemical pActivity 4.88
- MAPT (microtubule associated protein tau): biochemical pActivity 5.2
- MEN1 (menin 1): biochemical pActivity 4.8
- PKM (pyruvate kinase M1/2): biochemical pActivity 4.65
- POLB (DNA polymerase beta): biochemical pActivity 4.05
- RORC (RAR related orphan receptor C): biochemical pActivity 4.9
- SMN1 (survival of motor neuron 1, telomeric): biochemical pActivity 4.65
